# acute myocarditis

Organism: Rattus norvegicus
Source: Alliance of Genome Resources disease annotations
Evidence codes: IEA electronic annotation

Associated genes (1):
- Cd40 (CD40 molecule): marker via orthology, IEA based on CD40 (Hsa)

Identifier: DOID:3951
Parent terms: is a myocarditis
